Organism: Xenopus tropicalis
Source: Gene Ontology annotations
Aspect: molecular function
Evidence codes: IBA biological aspect of ancestor; IEA electronic annotation

Genes annotated directly (1):
- amdhd1 (amidohydrolase domain containing 1): enables, IEA; IBA

GO term: imidazolonepropionase activity
Catalysis of the reaction: (S)-3-(4-oxo-4,5-dihydro-1H-imidazol-5-yl)propanoic acid + H2O = N-formimidoyl-L-glutamate + H+.
Identifier: GO:0050480
Parent terms: is a hydrolase activity, acting on carbon-nitrogen (but not peptide) bonds, in cyclic amides
